Organism: Mus musculus
Source: MSigDB 2026.2.Mm, Mammalian Phenotype Ontology

Members (241):
Acan, Actg1, Adgrv1, Alg10, Alms1, Ap1g1, Ap3b2, Ap3d1, Apoe, Aqp4, Arsa, Arsb, Asic3, Aspa, Atoh1, Atp2b2, Atp6v0a4, Atp6v1b1, Atp8a2, Atp8b1, Baiap2l2, Barhl1, Bmp4, Cabp2, Cachd1,
Cacna1d, Cacng2, Casp3, Cdc14a, Cdh23, Cdkn1b, Cdkn2d, Ceacam16, Celsr1, Cep78, Chd7, Chrna9, Cib2, Cldn11, Cldn12, Cldn14, Cldn9, Clec16a, Clic5, Clrn1, Clrn2, Cobl, Coch, Col11a2, Col4a3,
Col4a4, Col9a1, Coro1c, Cplx1, Crmp1, Cs, Ctsd, Cys1, Dlx1, Dmd, Dnm1, Duox2, Ednra, Elmod1, Elmod3, Enpp1, Eps8l2, Epyc, Ercc1, Ercc6, Ercc8, Espn, Espnl, Esrrg, Eya1,
Eya2, Fas, Fbxo2, Fgf20, Fgf3, Fgfr1, Fgfr3, Foxn1, Fscn2, Fzd4, Gabra5, Gabrb2, Gabrb3, Gas2, Gata3, Gfi1, Gipc3, Gjb6, Gjc3, Golga1, Gpsm2, Gpx1, Grid1, Grid2, Grxcr1,
Grxcr2, Hcn2, Hoxb2, Hpn, Hyal2, Ids, Idua, Ift56, Igf1, Il17rd, Ildr1, Irs1, Isl1, Kcna10, Kcne1, Kcnj10, Kcnq1, Kcnq4, Kif1a, Kit, Klhl18, Lama2, Large1, Ldhb, Lhfpl2,
Lhfpl5, Lmna, Lmx1a, Loxhd1, Lrig1, Lrp2, Map1b, Map3k1, Marveld2, Mbp, Mcoln3, Mctp1, Mettl5, Mif, Mitf, Mmp14, Mpv17, Mpzl2, Msrb3, Myh9, Myo15a, Myo6, Myo7a, Naglu, Ndp,
Ngfr, Nisch, Nog, Notch3, Npr3, Nptn, Nr2f1, Ocm, Opa1, Osbpl2, Otof, Otog, P2rx2, Pax8, Pcdh15, Pdzd7, Phex, Pjvk, Pls1, Pmp22, Polg, Pou3f4, Pou4f3, Ppip5k2, Prkra,
Prps1, Psap, Rdx, Rere, Rest, Rgn, Ror1, Rpl38, S1pr2, Sall1, Scn8a, Scube3, Serac1, Sh3pxd2b, Six1, Slc12a2, Slc12a7, Slc17a8, Slc19a2, Slc1a3, Slc25a13, Slc26a4, Slc26a5, Slc44a2, Slc4a7,
Slc7a14, Slc7a8, Slitrk6, Smpx, Sobp, Sod1, Spry2, Sptbn4, Srrm4, Sun1, Syne4, Synj2, Tbl1xr1, Tbx1, Tecta, Tgif1, Thrb, Timm8a1, Tmc1, Tmem43, Tmem63b, Tmprss3, Tmtc4, Tnfrsf11b, Tomt,
Tpo, Tprn, Triobp, Trpv4, Tshr, Tub, Ucn, Ush1c, Ush1g, Usp53, Wbp2, Wdr45, Wfs1, Whrn, Zeb1, Zfp24

Set: MP_INCREASED_OR_ABSENT_THRESHOLD_FOR_AUDITORY_BRAINSTEM_RESPONSE
increase in the value at which one or more sound frequencies or broadband clicks first elicits a recordable response generated by electrical activity of neurons in the ascending auditory system, or complete lack of a recordable response at any frequency or broadband click
Exact source: MP:0011967
